Organism: Mus musculus
Source: Mouse Genome Informatics, Mammalian Phenotype annotations of single-gene genotypes

Genes whose perturbation gives this phenotype (31):
- Ada (adenosine deaminase): Ada<tm1Mw>/Ada<tm1Mw> PMID:25538227
- Adm (adrenomedullin): Adm<tm1Hku>/Adm<tm1Hku> PMID:11602502
- Akt1 (Akt serine/threonine kinase 1): Akt1<tm1Hem>/Akt1<tm1Hem> PMID:12783884
- Alkbh1 (alkB homolog 1, histone H2A dioxygenase): Alkbh1<tm1.1Lpkn>/Alkbh1<tm1.1Lpkn> PMID:18163532
- Cbs (cystathionine beta-synthase): Cbs<tm1Unc>/Cbs<tm1Unc> PMID:16984962
- Celf1 (CUGBP, Elav-like family member 1): Celf1<tm1Cba>/Celf1<tm1Cba> PMID:17130239
- Fbxw8 (F-box and WD-40 domain protein 8): Fbxw8<Gt(RRT057)Byg>/Fbxw8<Gt(RRT057)Byg> PMID:17998335
- Fos (Fos proto-oncogene, AP-1 transcription factor subunit): Fos<tm1Pa>/Fos<tm1Pa> PMID:1423615
- Gjb5 (gap junction protein, beta 5): Gjb5<tm1Kwi>/Gjb5<tm1Kwi> PMID:17961533
- Grb10 (growth factor receptor bound protein 10): Grb10<tm1.1Fuis>/Grb10<+> PMID:19174477
- Igf2 (insulin-like growth factor 2): Igf2<tm1Wrk>/Igf2<+> PMID:15150410
- Igf2bp1 (insulin-like growth factor 2 mRNA binding protein 1): Igf2bp1<Gt(OST33739)Lex>/Igf2bp1<Gt(OST33739)Lex> PMID:15121863
- Llgl2 (LLGL2 scribble cell polarity complex component): Llgl2<Gt(XS0846)Wtsi>/Llgl2<Gt(XS0846)Wtsi> PMID:21606200
- Meg3 (maternally expressed 3): Meg3<tm1Itl>/Meg3<+> PMID:20610486
- Mest (mesoderm specific transcript): Mest<tm1Masu>/Mest<+> PMID:9771709
- Minute (minute imprinted gene in the Igf2 region): Minute/Minute<+> PMID:11923202
- Mir127 (microRNA 127): Mir127<tm1.1Acfs>/Mir127<+> PMID:26138477
- Pgf (placental growth factor): Pgf<tm1Pec>/Pgf<tm1Pec> PMID:17003333
- Plk2 (polo like kinase 2): Plk2<tm1Rle>/Plk2<tm1Rle> PMID:12972611
- Pon3 (paraoxonase 3): Pon3<tm1Tigm>/Pon3<+> PMID:21952037
- Prl7d1 (prolactin family 7, subfamily d, member 1): Prl7d1<em1Liga>/Prl7d1<em1Liga> PMID:31012985
- Ptp4a2 (protein tyrosine phosphatase 4a2): Ptp4a2<Gt(AQ0673)Wtsi>/Ptp4a2<Gt(AQ0673)Wtsi> PMID:22791713
- Raf1 (Raf1 proto-oncogene, serine/threonine kinase): Raf1<tm1Bacc>/Raf1<tm1Bacc> PMID:11296228
- Rgcc (regulator of cell cycle): Rgcc<tm1(KOMP)Wtsi>/Rgcc<tm1(KOMP)Wtsi> PMID:23695833
- Rtl1 (retrotransposon Gaglike 1): Rtl1<tm1Fuis>/Rtl1<+> PMID:18176565
- Slc38a4 (solute carrier family 38, member 4): Slc38a4<em#Smtb>/Slc38a4<+> PMID:31570606; Slc38a4<em#Smtb>/Slc38a4<em#Smtb> PMID:31570606; Slc38a4<em1Smtb>/Slc38a4<+> PMID:31570606; 2 more
- Slc52a3 (solute carrier protein family 52, member 3): Slc52a3<tm2a(KOMP)Wtsi>/Slc52a3<tm2a(KOMP)Wtsi> PMID:27272163
- Ssr3 (signal sequence receptor, gamma): Ssr3<tm1Ryn>/Ssr3<tm1Ryn> PMID:21246656
- Syde1 (synapse defective 1, Rho GTPase, homolog 1 (C. elegans)): Syde1<tm1.1Hwch>/Syde1<tm1.1Hwch> PMID:27917469
- Utf1 (undifferentiated embryonic cell transcription factor 1): Utf1<tm1Okud>/Utf1<tm1Okud> PMID:23874519
- Wbp11 (WW domain binding protein 11): Wbp11<em1Gcha>/Wbp11<+> PMID:33276377

Phenotype: decreased placenta weight
reduction in the weight of the organ of metabolic interchange between fetus and mother
Identifier: MP:0004921
Synonyms: reduced placenta weight
Parent terms: is a abnormal placenta weight; is a small placenta
